Organism: Mus musculus
Source: RegNetwork

Targets (334):
1110038F14Rik, 4933409G03Rik, Aamp, Abca12, Abi3bp, Acnat2, Adamts18, Adgra3, Aff1, Alg9, Ankrd17, Ankrd55, Aph1b, Aqp5, Arf2, Arhgap24, Arhgap44, Arhgef28, Arid4a, Asxl2, Atp2b1, Atp6v0d1, Atxn1l, AW554918, Baz1a,
BC013529, BC048679, Bcl11a, Bnip3l, Brap, C030014I23Rik, C1galt1, C1ql3, Cadm1, Camta1, Cbll1, Cbln1, Cbx5, Ccdc22, Ccdc28a, Ccdc60, Cd2ap, Cd79a, Cdh2, Cdk19, Cdr1os, Celsr2, Cep70, Chd9, Chn2,
Chst2, Chtf8, Ciart, Cimip4, Clip3, Cma1, Cnga3, Cngb3, Cnot6l, Cnr1, Coasy, Col4a4, Crisp4, Csf3, Csnk2a1, Ctdspl2, Ctr9, Ctxn2, Cyp26a1, Dcbld2, Dclk1, Ddb1, Dele1, Dennd2b, Dhx9,
Dnajc8, Dtx4, Duxbl, Dync2li1, Dyrk1a, Ebf1, Ebp, Eef1a2, Eid2, Eif1b, Eif4g2, Eif5a, Eif5a2, Eny2, Ercc6l2, Eya1, Faim, Fam110b, Fam117a, Fam53c, Fbrs, Fbxo42, Fbxo44, Fbxw17, Fcgr2b,
Fchsd2, Fga, Fkbp5, Flnb, Fnta, Frmd4b, Frmpd4, Frs3, Gad1, Ggt7, Gjb1, Gjb4, Gjc1, Glis1, Gnao1, Gopc, Gpr12, Gpr37, Gprasp2, Grid1, Gspt1, Gtf3c2, H2az1, Hcfc2, Hip1,
Hmgb2, Hnrnpd, Hormad1, Hoxb8, Hspa1l, Htr2c, Ide, Ilf2, Ipo13, Irf1, Itga7, Jakmip1, Kcnd2, Khdrbs1, Klf4, Klhl29, Klhl31, Kmt5a, Kpna3, Krt33a, Krt36, Lats1, Lef1, Lepr, Lmod2,
Loricrin, Lpar1, Lpl, Lrif1, Lrrc41, Ly86, Maf1, Mal2, Maml2, Mapk8, Mapk9, Marcksl1, Med12l, Med13, Meis2, Mex3c, Mgat4d, Mkrn1, Mmrn1, Msi2, Msx2, Mtch1, Mthfd2, Naxe, Ndufaf4,
Necab1, Nefl, Nek3, Neurod2, Nfia, Nhsl1, Niban1, Nkx2-1, Nol3, Nova1, Nphp4, Nrcam, Nrf1, Nrxn3, Nsd1, Nsg2, Nudc, Nyap1, Olfm1, Otud7a, Pacrg, Pacs2, Pax3, Pcdh10, Pclo,
Pdzrn3, Phf6, Phf8, Phyhipl, Pitpnc1, Pitx2, Plaat1, Pou2f3, Ppa1, Ppp2r5a, Ppp4r3b, Prkcq, Prx, Pskh1, Psmd14, Psmd5, Qki, Rab14, Rabep1, Ralgapa1, Ralgps2, Rap2a, Rassf3, Rbbp7, Rbm18,
Rbm24, Rbmxl1, Relb, Rfx3, Rgr, Rgs13, Rgs17, Rgs4, Rnasel, Rnf111, Rnf125, Robo1, Rpgrip1l, Rragb, Runx1t1, Rusc2, Saxo1, Scg2, Semg1, Senp7, Serbp1, Serpinb9f, Sf3b2, Sf3b3, Sgsm1,
Shisal2b, Skap1, Slc22a1, Slc22a5, Slc25a28, Slc26a3, Slc30a8, Slf2, Slmap, Smim3, Snrnp27, Snx16, Snx19, Sorbs2, Sostdc1, Spns1, Sprr1b, Sprr2j-ps, Srgap2, Srpx2, Srsf5, St18, Stk3, Surf2, Synj2bp,
Taf15, Tbc1d22b, Tbrg1, Tceal9, Tcf4, Tcfl5, Tdrd7, Tecta, Tenm4, Tesk1, Tex11, Tex15, Tfcp2l1, Tgif1, Thra, Thsd7b, Tmed4, Tmed9, Tmem130, Tmem147os, Tmem176b, Tmem178b, Tmem35b, Tmx1, Tnfsf12,
Tnrc6b, Top1, Tox, Tox3, Tpp2, Trim39, Trp53inp2, Ttbk2, Txndc8, Ube2g1, Ube2z, Ube3c, Ugt1a7c, Usp21, Usp24, Vars1, Vma21, Vps50, Wfdc3, Wfdc6a, Wfdc6b, Wnt16, Yipf5, Ywhaq, Zc3hc1,
Zeb2, Zfp148, Zfp282, Zfp46, Zfp474, Zfp704, Zmat2, Zmynd11, Zswim9

Regulator: mmu-miR-450b-3p
